# gga-miR-1605

Organism: Gallus gallus
Source: miRDB v6.0
Method: targets predicted by MirTarget, scored from 50 to 100; a score above 80 is most likely real

Predicted targets, score 80 to 90 (22):
CALD1 ERBIN FABP5 GABRG2 GINS3 GXYLT2 LGR6 LIMS2 NFATC2 OPRD1 PARP9 PKD1 RBFOX1 SBNO2 SLC4A8 SLCO3A1 SNRK STK4 SUCO TMEM94 UBE2J2 WASL

Predicted targets, score 90 to 100 (13):
MED13L, HNF4A, RHOG2, SPOCK1, IGDCC3, DNAJC9, DMRT3, XKR6, AAGAB, MXD1, IGF2BP3, PRIMA1, NR2C1

Transcript models since retired from RefSeq, score 80 or more (19):
- NM_204907
- XM_004934827
- XM_015281499
- XM_015281779
- XM_015285306
- XM_015285443
- XM_015286093
- XM_015287200
- XM_015287202
- XM_015287207
- XM_015289953
- XM_015294444
- XM_015296363
- XM_015297716
- XM_015298726
- XM_015298727
- XM_015300383
- XM_015300384
- XM_423762
